# alcoholic pancreatitis

Organism: Xenopus tropicalis
Source: Alliance of Genome Resources disease annotations
Evidence codes: IEA electronic annotation

Acute or chronic INFLAMMATION of the PANCREAS due to excessive ALCOHOL DRINKING. Alcoholic pancreatitis usually presents as an acute episode but it is a chronic progressive disease in alcoholics.

Associated genes (5):
- ca2 (carbonic anhydrase 2): implicated via orthology, IEA based on CA2 (Hsa)
- cftr (cystic fibrosis transmembrane conductance regulator): implicated via orthology, IEA based on CFTR (Hsa)
- ugt1a1 (UDP glucuronosyltransferase 1 family, polypeptide A1): implicated via orthology, IEA based on UGT1A7 (Hsa)
- cck (cholecystokinin): marker via orthology, IEA based on CCK (Hsa)
- vwf (von Willebrand factor): marker via orthology, IEA based on VWF (Hsa)

Identifier: DOID:4988
Parent terms: is a pancreatitis; is a Alcohol-Related Disorders
